Organism: Homo sapiens
Source: ChEA3 tissue library, fibroblast
Content: genes co-expressed with the factor in samples of this tissue

Co-expressed genes (300):
LRRC69, LCMT2, SINHCAFP3, CNNM2, PRRG3, FGF23, NCALD, RPSAP48, BMPR1B, HEPACAM, RPS6KA6, MAFF, RP11-814E24.1, ATP6V1C2, BEST1, ZPR1, IRF2BPL, NEUROD2, KCNJ3, PARD6B, PLEKHA3, KCNJ15, BTN3A2, GRIP2, ATAD3C,
BTBD9, NACA4P, NPM1P40, PAQR7, MMACHC, CASKIN1, GPR37L1, IL18BP, TNFSF13B, HYPK, RPL17-C18orf32, CENATAC, RP11-574K11.31, RPL15P4, CLVS1, RTF1, NDUFV3, KCNJ2, MCMDC2, RP11-468E2.2, SP100, CWF19L2, LPAR4, NEDD4L, GATC,
SLITRK5, UQCRB, RP11-38O23.4, CIMAP1A, GCC1, SLC39A5, GPR151, EFNA5, CXCR5, AFG3L2P1, PRICKLE4, POU2F2, NABP1, UPF3AP2, ANKRD60, GDPGP1, KRT26, RPL34, THRSP, HPCA, EML6, ACOT13, SLA2, ZNG1C, CALM2P2,
RXFP4, YIPF4, CADM1, NSUN5P2, TBCA, SCYL3, RPS28, ZNF428, SCAND2P, IL3RA, YPEL4, NSA2, RPL37A, ELOCP28, RNF168, AC006509.7, ZBTB7A, PPM1K, TCEA1P2, PHYKPL, PTCD1, ERN2, LIN52, PFDN4, STIMATE-MUSTN1,
RNF24, CXCL1, RHCE, CISD3, EIF5AL1, AC105052.1, ZNF121, PCSK7, BRF2, RP11-420J11.1, SNX22, AP000568.2, UQCC5, P2RX5-TAX1BP3, APOBEC3D, SLC25A37, NOL7, AGBL5, COX17, PSG2, TPSG1, NUDCD2, CCDC34, IFI44L, PHACTR1,
RP1-153P14.3, APOOL, RPLP0P2, FRA10AC1, MSR1, RGS16, GMFB, RP11-290O12.1, USP8, RP11-65B23.3, MPHOSPH8, GPM6A, MCCD1, DOC2A, MTRNR2L10, ANKRD12, MPLKIP, DNMT3A, PRPF38B, RP3-445O10.1, RP11-356M20.2, MED28, PAPPA, RBM17P2, EGFL8,
CTRB1, FIBP, INSM2, SERF1A, CTC-479C5.12, PCMTD1P3, WDR38, OR52I1, GTF2H5, HMGN5, CAMK2B, ATP5F1E, RP11-484L7.1, GGCX, IL6, CCN6, HLA-DQA1, TMEM223, TRIM13, P2RY11, CIMIP2B, RAB12, SLITRK4, SNRPB2, PDZD7,
SNRPF, COMMD6, HEBP2, C1D, RP11-468E2.4, B3GNT4, RP1-138B7.6, RP9P, RP11-324H7.1, GALT, ASB15, TIMM13, CRIPTOP2, SNX32, PET100, CETN3, RPL23AP57, EME1, MAST4, CCR10, COX6C, LUC7L3, DNAJC15, TMA7, DNAJC19,
UBALD2, DND1, FTH1, A1BG, RP11-130L8.3, CPB1, KMO, CHRNB2, OSBPL6, PPT2-EGFL8, RNF39, SLC60A2P1, MRPS21, COA8, CDCP1, MAVS, PSMG4, RPL36A, XAF1, HOXD11, COX7B, EIF5B, PIN4, RP11-179A10.2, MESP1,
NKX6-2, EIF2S2P2, NMT1, CLEC2D, FOXD2, DLEC1, MRPL57, TMEM215, RPS27L, C3orf62, RBBP6, GGACT, CMSS1, EMILIN3, XXBAC-BCX105D18.9, NANOS1, COX20, DDTL, PPIG, SLC17A8, RPL38, GNB5, PNRC2P1, RBX1, MPHOSPH6,
KAT7, CISD2, C22orf39, KGD4, SPG7, UQCC3, RP11-718B12.5, HLA-V, NKAP, RSPH9, SDHAF2, C1orf52, DDX11L16, LMO4, FOXP1, SEM1, POLR2J, SNRPD1, MTRNR2L11, NRDE2, LRAT, TRIM38, MNAT1, DDX11L8, C15orf61,
MTND5P7, LTO1, STC1, RP11-734E19.1, RNF225, DUT, POMP, CRIPT, RPL27A, BOD1L1, SLC7A10, FAM177A1, COX19, NUPR1, NEMF, LSM3, CCDC59, ELOC, CYP21A2, HES1, UBXN2A, Z97634.3, RP11-159H20.3, FKBP3, ATP5MG

Transcription factor: ZNF302 (zinc finger protein 302)
